Organism: Xenopus tropicalis
Source: Gene Ontology annotations
Aspect: molecular function
Evidence codes: ISS sequence or structural similarity

Genes annotated directly (1):
- grhl2 (grainyhead like transcription factor 2): enables, ISS

GO term: intronic transcription regulatory region sequence-specific DNA binding
Binding to an intronic DNA sequence that regulates the transcription of the transcript it is contained within.
Identifier: GO:0001161
Parent terms: is a transcription cis-regulatory region binding
